Follicle-stimulating hormone deficiency isolated
Homo sapiens, Enrichr library Rare Diseases AutoRIF Gene Lists

Set type: genes associated with a disease
Resource: https://amp.pharm.mssm.edu/geneshot/

Genes (59):
ACVR1, ADAMTS1, ADAMTS4, ADAMTS5, AMH, BMP2, BMPR1A, BMPR1B, CHD7, CRH, CYP17A1, CYP19A1, EGF, FAS, FGF8, FGFR1, FOLH1, FSHB, FSHR, GDA, GHRH, GNRH1, GNRHR, HBA1, HESX1,
HP, IGFBP3, IGHD, IHH, IL1A, INA, INSL3, KISS1, KISS1R, LHX3, LHX4, LOX, MARCO, MKI67, MMP17, NR0B1, NR5A1, PIP, POMC, POU1F1, PRL, PROK2, PROKR2, PROP1, SF1,
SHBG, SOX2, SOX3, SRI, TAC3, TACR3, TG, TRH, VIP
